Transcription factor: ZNF641 (zinc finger protein 641)
Species: Homo sapiens
Database: ChEA3 tissue library, circulatory
Content: genes co-expressed with the factor in samples of this tissue

Co-expressed genes (300):
CARF, CYP4V2, ARHGEF9, BICRAL, FBXO25, DPH6, EFHC1, S100PBP, RP11-33B1.1, EPS15, PPM1A, ZBTB37, EFCAB6, SCAI, GOLGA8N, ZNF546, NCOA2, ZNF37BP, SRD5A1, ZNF780B, ZNF224, ASB3, SOX6, CCDC171, PLEKHA5,
NF1, ZDHHC15, ZBTB20, CA5B, UBN2, BMS1P1, INPP5B, PURA, DTWD2, ECHDC2, TRIM4, KCNV1, ZNF736, CASD1, ATXN1, MTX3, TMOD2, KANSL1L, RP11-504P24.3, MGAT4C, BCLAF3, NHLRC3, ZNF891, ITGA1, ZNF780A,
CLN5, GABPB2, ZDHHC17, INTU, ZNF621, TRMT9B, ARHGEF6, ZNF548, TMEM106B, CCDC144A, SPECC1, SLC35A3, ESR1, ASPA, EYS, ZNF471, THAP6, MAGI2, WFDC1, SSBP2, TFDP2, PTBP2, TMEM45A, FGF13, AL023806.1,
ZNF280D, SPATA6, CTD-2311M21.2, GK5, TTC39B, CD302, ZNF529, VPS13B, CAPS2, ZNF717, TUBE1, STK3, NBPF1, FTO, CCDC125, FBXL4, FAM13B, KCNT2, SOX5, CCDC122, RP11-568K15.1, SHC4, CATSPER2, ZSCAN30, HLA-DQA1,
ZNF793, LCLAT1, BMPR1A, CSMD3, GAB1, PGBD2, SSPN, ZNF154, NCOA1, ZNF264, FRK, TMEM182, MKLN1, MYO9A, MBD5, ZFP82, STK33, DDHD1, ZNF37A, CCDC30, TBL1XR1, ALG10B, ZNF875, PLEKHM3, RPAP2,
ABAT, ZNF568, MON2, NUDT16L2P, PCMTD2, SETBP1, ZNF483, ZNF844, NOPCHAP1, TEX35, ZNF655, WDPCP, CFAP69, HECTD2, LNPEP, ATXN3, ZNF91, MTRFR, WHAMMP3, TET1, SPATA6L, POU5F2, NXNL2, MUC20, FBXO24,
POLR1HASP, ZNF439, LHFPL5, PHC3, ZNF233, KPNA5, DIP2C-AS1, GPR155, DMAC2L, PRDM7, DBT, RP11-455G16.1, TRAPPC3L, C4BPB, UBXN2B, SYNPO2, BLOC1S6, SFT2D2, KLF8, OPHN1, NEDD4, XKR4, PUS7L, ZNF480, ZNF506,
CDKL5, LRRN3, RP11-1023L17.1, MIPOL1, RP11-749H20.3, EIF4E3, ZNF605, MINDY2, HACE1, CTD-2554C21.2, MDM4, ZBTB44, POTEC, CNTNAP2, PRDM5, SPEF2, KIAA1328, RGMA, PAQR5, ZNF788P, ATP9B, ORC4, TBC1D8B, CCDC144BP, AOPEP,
TMC2, RYR3, ZNF670-ZNF695, UTS2B, PPP2R2B, N4BP2L2, ZC3H11D, CPLANE1, ZNF383, TBC1D32, ZNF660, GALR1, NAB1, HTN1, ALDH5A1, CCDC148, HTN3, WTIP, DYRK2, TIGD1, CYP46A1, CYB5R5, RP11-226E21.4, TAS2R30, FSIP2,
TMEM212, CCDC7, RABGAP1L, PBX1, TPTEP1, SORT1, ADGRG2, TTLL7, NEMP2, BCAS3, CSRNP3, CC2D2B, SHPRH, RCOR3, TPRXL, RNASEL, SYT15, GLB1L3, SYNE1, SYNPO2L, INO80D, RP11-386I23.1, ZNF441, ATP10B, ERVW-1,
ASCC1, EBF1, PDE6A, VAMP4, STARD9, PLXDC2, PTEN, IYD, AP002962.1, IGFL4, JAM2, PIAS2, NAPB, FAM228B, ANGEL2, FER, TMEM67, UNC80, PCDHA4, AP000705.8, CYB5R4, SMAD4, DENND1B, QTMAN, TEX9,
KATNAL2, ZNF44, STX7, GTF2IRD2, AGO3, ZNF829, SPTLC3, ABO, KIAA0825, FAXDC2, ANXA13, GOLGA2P5, ARID1B, ANKRD6, ZNF789, ADAMTSL3, TAC4, SPRY1, CD180, LDLRAD4, ACSBG1, LINC02898, RP11-307A17.2, ZNF519, ZNF445
